Organism: Homo sapiens
Source: miEAA, NPInter mature

microRNAs (28):
hsa-miR-1207-3p hsa-miR-1237-3p hsa-miR-1255a hsa-miR-1255b-5p hsa-miR-126-3p hsa-miR-1291 hsa-miR-1299 hsa-miR-130b-3p hsa-miR-1321 hsa-miR-149-3p hsa-miR-18a-3p hsa-miR-18b-3p hsa-miR-27a-3p hsa-miR-3125 hsa-miR-3150a-3p hsa-miR-3202 hsa-miR-320e hsa-miR-330-3p hsa-miR-4257 hsa-miR-4278 hsa-miR-4735-3p hsa-miR-492 hsa-miR-615-3p hsa-miR-631 hsa-miR-671-3p
hsa-miR-7-2-3p hsa-miR-877-3p hsa-miR-922

microRNA set: NR1H2
